Organism: Rattus norvegicus
Source: Reactome, Enrichment Map gene sets
Note: members projected from human orthologs

Genes (58):
- Stam2 (signal transducing adaptor molecule 2)
- Tns3 (tensin 3)
- Dock7 (dedicator of cytokinesis 7)
- Ptk2 (protein tyrosine kinase 2)
- Gga3 (golgi associated, gamma adaptin ear containing, ARF binding protein 3)
- Nras (NRAS proto-oncogene, GTPase)
- Hgfac (HGF activator)
- Ptprj (protein tyrosine phosphatase, receptor type, J)
- Hpn (hepsin)
- Megf6 (multiple EGF-like-domains 6)
- Rapgef1 (Rap guanine nucleotide exchange factor 1)
- Hgf (hepatocyte growth factor)
- Stat3 (signal transducer and activator of transcription 3)
- Rap1a (RAP1A, member of RAS oncogene family)
- Rab4a (RAB4A, member RAS oncogene family)
- Pik3ca (phosphatidylinositol-4,5-bisphosphate 3-kinase, catalytic subunit alpha)
- Ranbp10 (RAN binding protein 10)
- Rap1b (RAP1B, member of RAS oncogene family)
- Lrig1 (leucine-rich repeats and immunoglobulin-like domains 1)
- Ranbp9 (RAN binding protein 9)
- Itgb1 (integrin subunit beta 1)
- Kras (KRAS proto-oncogene, GTPase)
- Sh3kbp1 (SH3 domain-containing kinase-binding protein 1)
- Sh3gl1 (SH3 domain containing GRB2 like 1, endophilin A2)
- Ptpn2 (protein tyrosine phosphatase, non-receptor type 2)
- Crk (CRK proto-oncogene, adaptor protein)
- Rab4b (RAB4B, member RAS oncogene family)
- Spint2 (serine peptidase inhibitor, Kunitz type, 2)
- Sos1 (SOS Ras/Rac guanine nucleotide exchange factor 1)
- Sh3gl2 (SH3 domain containing GRB2 like 2, endophilin A1)
- Shc1 (SHC adaptor protein 1)
- Usp8 (ubiquitin specific peptidase 8)
- Ptpn1 (protein tyrosine phosphatase, non-receptor type 1)
- Hras (HRas proto-oncogene, GTPase)
- Rac1 (Rac family small GTPase 1)
- Ubb (ubiquitin B)
- Sh3gl3 (SH3 domain containing GRB2 like 3, endophilin A3)
- Spint1 (serine peptidase inhibitor, Kunitz type 1)
- Gab1 (GRB2-associated binding protein 1)
- Ubbl1 (ubiquitin B like 1)
- Crkl (CRK like proto-oncogene, adaptor protein)
- Tns4 (tensin 4)
- Eps15 (epidermal growth factor receptor pathway substrate 15)
- Src (SRC proto-oncogene, non-receptor tyrosine kinase)
- Ubc (ubiquitin C)
- Stam (signal transducing adaptor molecule)
- Hgs (hepatocyte growth factor-regulated tyrosine kinase substrate)
- Met (MET proto-oncogene, receptor tyrosine kinase)
- Pik3r1 (phosphoinositide-3-kinase regulatory subunit 1)
- Cbl (Cbl proto-oncogene)
- Itga2 (integrin subunit alpha 2)
- Grb2 (growth factor receptor bound protein 2)
- Muc20 (mucin 20, cell surface associated)
- Itga3 (integrin subunit alpha 3)
- Ptpn11 (protein tyrosine phosphatase, non-receptor type 11)
- Rps27a (ribosomal protein S27a)
- Arf6 (ARF GTPase 6)
- Lama4 (laminin subunit alpha 4)

Pathway: Signaling by MET
Identifier: 10186653
